# Bladder trabeculation

Organism: Homo sapiens
Source: Human Phenotype Ontology gene annotations

Muscular projections that protrude into the lumen of the bladder, criss-crossing the walls of the bladder on its inner surface.

Genes with this phenotype in their diseases (2):
- LRIG2 (leucine rich repeats and immunoglobulin like domains 2): urofacial syndrome 2 (OMIM:615112, 1/4)
- PIGN (phosphatidylinositol glycan anchor biosynthesis class N): multiple congenital anomalies-hypotonia-seizures syndrome 1 (OMIM:614080)

Identifier: HP:0032465
Synonyms: Trabecular bladder
Parent terms: is a Abnormal bladder morphology
